Cell type: Myeloid dendritic cell, Ascites, Ovarian Cancer
Species: Homo sapiens
Database: CellMarker 2.0
Cell Ontology: CL:0000782
Papers: Stories From the Dendritic Cell Guardhouse. Frontiers in immunology 2020 (PMID 31921144)
Tissue: Ascites
Condition: Ovarian Cancer

Marker genes (1):
- CLEC10A (C-type lectin domain containing 10A): review (PMID 31921144)
